# MAML3

Organism: Homo sapiens
Source: miEAA, miRTarBase mature

microRNAs (21):
- hsa-miR-539-3p
- hsa-miR-4679
- hsa-miR-452-3p
- hsa-miR-664b-3p
- hsa-miR-5696
- hsa-miR-1272
- hsa-miR-101-3p
- hsa-miR-1255b-2-3p
- hsa-miR-576-3p
- hsa-miR-499b-3p
- hsa-miR-4477b
- hsa-miR-3682-3p
- hsa-miR-144-3p
- hsa-miR-505-3p
- hsa-miR-579-3p
- hsa-miR-5684
- hsa-miR-651-3p
- hsa-miR-548c-3p
- hsa-miR-4424
- hsa-miR-499a-3p
- hsa-miR-485-3p
